chromosome
Mus musculus, miEAA, miRPathDB GO Cellular component mature

microRNAs (6):
mmu-miR-369-5p, mmu-miR-126a-5p, mmu-miR-713, mmu-miR-135b-5p, mmu-miR-450a-5p, mmu-miR-1932
